Gene set: PMC4643669 F1
Species: Homo sapiens
Database: Enrichr library PFOCR Pathways 2023
Study: PMC4643669
Set type: genes read from a pathway figure of a published paper
Resource: https://pfocr.wikipathways.org/

Genes (10):
- ABCA1 (ATP binding cassette subfamily A member 1)
- ABCG1 (ATP binding cassette subfamily G member 1)
- APOA1 (apolipoprotein A1)
- CPT1A (carnitine palmitoyltransferase 1A)
- CROT (carnitine O-octanoyltransferase)
- HADHB (hydroxyacyl-CoA dehydrogenase trifunctional multienzyme complex subunit beta)
- NRF1 (nuclear respiratory factor 1)
- PDK4 (pyruvate dehydrogenase kinase 4)
- SLC25A25 (solute carrier family 25 member 25)
- TFAM (transcription factor A, mitochondrial)
